ZNF397 (zinc finger protein 397)
Homo sapiens, ChEA3 tissue library, circulatory

Content: genes co-expressed with the factor in samples of this tissue

Co-expressed genes (300):
ZC3H8, ZNF26, USP8, RIPOR2, CD47, DNASE1, PARD6B, LRAT, HNRNPA1P54, LRRK1, RNF168, YIPF4, PLCE1, BTBD9, RAD54L2, SLC25A37, PDE11A, NDUFV3, MSX1, CACNA1D, SHISAL2A, RP11-44M6.3, CLIP1, FBXL18, S1PR2,
UBE2W, TPH1, PSG2, PPARA, HSPA4, ATXN3, GDPGP1, LMOD3, SPG7, RRP15, DPPA4, HEPACAM, MTCO2P8, SLC35E3, FAM169BP, HHLA1, CEBPZOS, AC079753.4, MUC3A, RP4-569D19.5, SRSF6, CNOT6L, ZNF419, ARL10, AC008810.1,
AL135745.1, NEGR1, KIN, WFDC1, ZAN, PDZD8, RP11-667K14.8, GON4L, ADAM6, PCSK5, DLGAP3, FOXP1, FAABTP, MUC5AC, CTD-2165H16.3, RP11-483E23.2, IGHV3-11, IGFN1, FAM184B, CR1, AC092580.2, BTBD7P1, SLC13A5, OPRM1, ONECUT1,
DLEU1, PCDH15, NAIP, RP11-38O23.4, FER1L5, GMFB, CACNA1F, MC2R, RP11-536P16.3, SALL1P1, RPSAP48, FGD2, HLA-DQA1, IGLC1, KCNJ15, AE000660.4, RPS6KA5, AC000111.5, ZNF440, IGKV1-16, IGHV3-7, MTATP6P20, FLVCR1, AC009299.4, NPM1P40,
CYP4F8, RFPL4AP3, CROCC2, STAG2, C15orf40, NCALD, MUC4, SLC22A8, IGKV2-24, PFN1P2, C5AR2, AC069513.1, METTL21A, IGKV2-29, IGLV7-46, IGHV3-13, ADCY2, NEUROD2, GOLGA6L22, KRABD5, MTND4P14, IGKV1-6, IGLV1-40, CATSPER2, RP11-812E19.9,
SLC5A4P1, CXCL14, RNF24, NPAP1P6, DOCK7, ACE3P, NANOG, AC115115.4, JAK3, ADAM3B, SRGAP3, KLHL33, KRTAP10-9, SCGB3A2, RP11-813B8.1, RP11-191A15.4, IGHD3-9, ZNG1C, DMAC2L, PDHA1P1, STRIP2, SHOX, RP11-648O15.1, CD38, PARP15,
IGLL5, GABRP, RP11-386I23.1, ZNF891, GOLM2, AC000095.12, ACSM2B, SCAND2P, RP11-252C24.2, GU182351.10, CTD-2007N20.1, HELB, ANXA13, E2F5, NWD1, AC011155.1, SLC30A2, ZC3H11D, SHANK1, IGLV1-47, RP11-928F19.3, ZNF439, CST8, ZNF774, POLR2J3,
INTS6, MUC2, RP11-698E18.1, FAM227A, CTD-3020H12.3, PRR20FP, RP11-1292F20.1, RP11-165D20.1, RP11-19P22.3, RP11-296L20.1, RP11-441G8.1, RP11-529I21.2, TSPY14P, TSPY25P, RP11-707M1.9, FBXO27, ZNF506, ASPA, CABP2, C4orf36, TRDV2, NIBAN3, SPDYE10, GSG1L, AL023806.1,
MUC6, TRBJ1-4, CABP1, OR12D1, TCEANC2, ZNF383, RP11-505K1.1, NDUFS5P1, KCNA2, PRR21, RP11-163O19.16, ACKR2, ADGRE2, MTND2P14, CH17-224D4.2, OR11L1, MTND4P1, SUZ12P1, AC073333.1, RP11-497H16.7, CTD-2324A24.2, FAM166AP9, RP11-420A21.1, SAG, IGHV3-47,
POTEH, SLC71A3P, CES3, RP13-379L11.3, GPR85, RP11-12D5.4, BLK, RP11-96J19.4, NEFMP1, MDM4, SLCO2B1, KCNA7, RP11-160K17.1, RP11-407N17.2, SLC27A5, RP11-797H7.6, CCDC30, TCEANC, GPR155, IKZF3, MGAT4EP, AC006022.4, ARL17B, CD300E, OR51A1P,
ARGFXP2, ZNF527, CSMD3, HNRNPA3P15, FAM197Y1P, IGLV3-24, MRPL57P1, PHKG1P4, ELOCP11, ELOCP16, SERPINA13P, RP11-386B1.1, ABHD12B, USP49, Z95114.7, L2HGDH, KIR3DX1, CTD-3093B17.2, KATNBL1P2, TRBV2, RP3-425C14.7, ASB3, DHFR2, ATAD3C, KLRD1,
HOOK3, SLC25A16, PDE6A, RP11-226E21.4, MTCO1P43, RP3-406C18.1, RP11-308D16.2, RP11-561N12.8, ZNF562, ZNF431, GPR83, RP11-484L7.2, SPDYE16, TRAV28, AC009965.1, WASF5P, TOGARAM2, IGKV2D-28, ANKEF1, RP11-1396O13.1, MCF2L2, SV2B, RP11-307A17.2, TMPRSS4, KYNU
